microRNA set: Ub-specific processing proteases
Species: Homo sapiens
Database: miEAA, miRPathDB Reactome mature

microRNAs (53):
- hsa-miR-1180-3p
- hsa-miR-363-5p
- hsa-miR-200c-5p
- hsa-miR-186-5p
- hsa-miR-17-5p
- hsa-miR-548au-3p
- hsa-miR-3617-5p
- hsa-miR-8057
- hsa-miR-6126
- hsa-miR-4483
- hsa-miR-1276
- hsa-miR-6078
- hsa-miR-1293
- hsa-miR-6756-5p
- hsa-miR-208a-3p
- hsa-miR-424-5p
- hsa-miR-16-5p
- hsa-miR-935
- hsa-miR-891a-5p
- hsa-miR-652-3p
- hsa-miR-651-3p
- hsa-miR-200a-3p
- hsa-miR-221-3p
- hsa-miR-146a-3p
- hsa-miR-212-3p
- hsa-miR-15b-5p
- hsa-miR-6822-3p
- hsa-miR-4766-5p
- hsa-miR-5693
- hsa-miR-98-5p
- hsa-miR-34a-5p
- hsa-miR-208b-3p
- hsa-miR-324-5p
- hsa-miR-6745
- hsa-miR-4507
- hsa-miR-615-3p
- hsa-miR-760
- hsa-miR-6802-5p
- hsa-miR-20a-5p
- hsa-miR-3940-5p
- hsa-miR-499a-5p
- hsa-miR-15a-5p
- hsa-miR-1287-5p
- hsa-miR-18a-5p
- hsa-miR-744-5p
- hsa-miR-6766-5p
- hsa-miR-6839-3p
- hsa-miR-92a-3p
- hsa-miR-518c-3p
- hsa-miR-331-3p
- hsa-miR-34a-3p
- hsa-miR-145-5p
- hsa-miR-6748-5p
